# positive regulation of somitomeric trunk muscle development

Organism: Danio rerio
Source: Gene Ontology annotations
Aspect: biological process
Evidence codes: IMP mutant phenotype

Any process that activates, maintains or increases the frequency, rate or extent of somitomeric trunk muscle development. The somitomeric trunk muscle is derived from somitomeric mesoderm. The muscle begins its development with the differentiation of the muscle cells and ends with the mature muscle.

Genes annotated directly (1):
- fgf8a (fibroblast growth factor 8a): involved in, IMP PMID:16120642

Identifier: GO:0014709
Parent terms: is a regulation of somitomeric trunk muscle development; is a positive regulation of muscle organ development
Regulates: positively regulates somitomeric trunk muscle development
